tRNA methyltransferase complex
Aspergillus nidulans FGSC A4, Gene Ontology annotations

A multimeric protein complex involved in the methylation of specific nucleotides in tRNA.

Identifier: GO:0043527
Parent terms: is a methyltransferase complex
Child terms with annotated genes: tRNA (m1A) methyltransferase complex (3); tRNA (m2G10) methyltransferase complex (2); tRNA (m7G46) methyltransferase complex (1)
Aspect: cellular component
Evidence codes: IBA biological aspect of ancestor; IEA electronic annotation

Genes annotated directly (5):
- ANIA_10450 (tRNA (guanine-N2-)-methyltransferase): part of, IEA
- trm82 (putative tRNA methyltransferase): part of, IBA
- ANIA_05789 (18S rRNA methyltransferase BUD23): part of, IEA
- trm8 (tRNA (guanine46-N7)-methyltransferase): part of, IBA; IEA
- ANIA_10721 (RNA methylation protein TRM112): part of, IEA

Further genes annotated to more specific terms (3):
- trm61 (tRNA 1-methyladenosine methyltransferase subunit GCD14)
- ANIA_03603 (tRNA (adenine-N(1)-)-methyltransferase)
- trm6 (tRNA 1-methyladenosine methyltransferase subunit GCD10)
